# MUSCULAR DYSTROPHY, LIMB-GIRDLE, TYPE 2K

Organism: Homo sapiens
Source: DisGeNET, curated associations
Class: Disease or Syndrome

Associated genes (14):
- POMT1 (protein O-mannosyltransferase 1): score 0.71; CTD, GENOMICS_ENGLAND, UNIPROT; 4 papers
- DAG1 (dystroglycan 1): score 0.30; CTD; 0 papers
- FKTN (fukutin): score 0.30; CTD; 0 papers
- LARGE1 (LARGE xylosyl- and glucuronyltransferase 1): score 0.30; CTD; 0 papers
- RXYLT1 (ribitol xylosyltransferase 1): score 0.30; CTD; 0 papers
- B4GAT1 (beta-1,4-glucuronyltransferase 1): score 0.30; CTD; 0 papers
- GMPPB (GDP-mannose pyrophosphorylase B): score 0.30; CTD; 0 papers
- POMT2 (protein O-mannosyltransferase 2): score 0.30; CTD; 0 papers
- POMGNT1 (protein O-linked mannose N-acetylglucosaminyltransferase 1 (beta 1,2-)): score 0.30; CTD; 0 papers
- FKRP (fukutin related protein): score 0.30; CTD; 0 papers
- POMK (protein O-mannose kinase): score 0.30; CTD; 0 papers
- POMGNT2 (protein O-linked mannose N-acetylglucosaminyltransferase 2 (beta 1,4-)): score 0.30; CTD; 0 papers
- B3GALNT2 (beta-1,3-N-acetylgalactosaminyltransferase 2): score 0.30; CTD; 0 papers
- CRPPA (CDP-L-ribitol pyrophosphorylase A): score 0.30; CTD; 2 papers

UMLS: C1836373
